Organism: Mus musculus
Source: miEAA, GO Annotations indirect mature

microRNAs (1):
mmu-miR-3062-5p

microRNA set: acid phosphatase complex (GO:1904097)
